# dyspepsia

Organism: Homo sapiens
Source: Harmonizome dataset GeneRIF Biological Term Annotations
Set type: biological term
Association: gene-biological term associations from literature-supported statements describing functions of genes
Measurement: association by literature curation

Genes (18):
- NOX1 (NADPH oxidase 1)
- PTGS1 (prostaglandin-endoperoxide synthase 1)
- MIR325 (microRNA 325)
- NOS2 (nitric oxide synthase 2)
- IL17A (interleukin 17A)
- GHRL (ghrelin and obestatin prepropeptide)
- COMT (catechol-O-methyltransferase)
- GNB3 (G protein subunit beta 3)
- CCK (cholecystokinin)
- SLC6A4 (solute carrier family 6 member 4)
- TRPV1 (transient receptor potential cation channel subfamily V member 1)
- SCN10A (sodium voltage-gated channel alpha subunit 10)
- NOS3 (nitric oxide synthase 3)
- SSTR3 (somatostatin receptor 3)
- IL17F (interleukin 17F)
- MIF (macrophage migration inhibitory factor)
- NOS1 (nitric oxide synthase 1)
- FH (fumarate hydratase)
